# GIHCG (GIHCG inhibitor of miR-200b/200a/429 expression)

Organism: Homo sapiens
Source: LncTarD

Negatively regulated targets (4):
- MIR429 (microRNA 429): Hepatocellular carcinoma, epigenetic regulation, cancer progression(+);cell proliferation(+); PMID 27380494
- MIR200B (microRNA 200b): Hepatocellular carcinoma, epigenetic regulation, cancer progression(+);cell proliferation(+); PMID 27380494
- MIR1281 (microRNA 1281): Breast cancer, apoptosis process(-);cell proliferation(+); PMID 31858553
- MIR200A (microRNA 200a): Hepatocellular carcinoma, epigenetic regulation, cancer progression(+);cell proliferation(+); PMID 27380494

Targets, other relation (2):
- EZH2 (enhancer of zeste 2 polycomb repressive complex 2 subunit): Hepatocellular carcinoma, interact with protein, cancer progression(+); PMID 27380494
- DNMT1 (DNA methyltransferase 1): Hepatocellular carcinoma, interact with protein, cancer progression(+); PMID 27380494
